Organism: Danio rerio
Source: FishEnrichr library GO Biological Process 2018
Set type: genes annotated to a Gene Ontology biological process

Genes (53):
znf711, si:ch73-386h18, hnf1ba, wbp2, mtf2, crebl2, ascl1a, phf8, sox32, mafga, myrf, nfybb, inpp5kb, wnt4, ss18l2, si:ch211-166g5, setd3, hivep3a, nfyba, ercc2, inpp5ka, sec13, hnf1bb, mybl2b, tp53inp1,
runx2b, thraa, bmal1a, ghrh, si:dkeyp-68b7, si:ch73-299h12, phf1, pitx3, kiss1rb, zgc:173577, znf143b, otx5, ahr2, mafgb, wnt11, usp16, lhx1a, mybl2a, zgc:114119, ptf1a, etv4, kdm8, wbp2nl, tp53inp2a, tbx5a,
ss18, waca, nfe2l3

Gene set: si:ch211-260e23
